# CHD2 (part 3 of 4)

Organism: Homo sapiens
Source: Harmonizome dataset ENCODE Transcription Factor Targets
Set type: transcription factor
Association: target gene-transcription factor associations by binding of transcription factor near transcription start site of gene
Measurement: transcription factor DNA-binding by ChIP-seq

chromodomain helicase DNA binding protein 2. The CHD family of proteins is characterized by the presence of chromo (chromatin organization modifier) domains and SNF2-related helicase/ATPase domains. CHD genes alter gene expression possibly by modification of chromatin structure thus altering access of the transcriptional apparatus to its chromosomal DNA template. Alternatively spliced transcript variants encoding distinct isoforms have been found for this gene. [provided by RefSeq, Jul 2008] (NCBI Entrez Gene Database, 1106)

Genes, continued:
HMGCS1, HMGCS2, HMGN1, HMGN2, HMGN3, HMGN4, HMGN5, HMGXB3, HMGXB4, HMMR, HMOX1, HMOX2, HMSD, HMX1, HMX2, HMX3, HNF1A, HNF1A-AS1, HNF1B, HNF4A, HNMT, HNRNPA0, HNRNPA1, HNRNPA1L2, HNRNPA1P10,
HNRNPA2B1, HNRNPA3, HNRNPAB, HNRNPC, HNRNPD, HNRNPDL, HNRNPF, HNRNPH1, HNRNPH2, HNRNPH3, HNRNPK, HNRNPL, HNRNPLL, HNRNPM, HNRNPR, HNRNPU, HNRNPUL1, HNRNPUL2, HNRNPUL2-BSCL2, HOATZ, HOGA1, HOMER1, HOMER2, HOMER3, HOMEZ,
HOOK1, HOOK2, HOOK3, HOPX, HORMAD2, HOTAIR, HOTAIRM1, HOTTIP, HOXA1, HOXA10, HOXA10-HOXA9, HOXA11, HOXA11-AS, HOXA13, HOXA3, HOXA4, HOXA5, HOXA7, HOXA9, HOXB2, HOXB4, HOXB5, HOXB6, HOXB7, HOXB8,
HOXB9, HOXC10, HOXC11, HOXC12, HOXC13, HOXC4, HOXC5, HOXC6, HOXC9, HOXD1, HOXD10, HOXD11, HOXD12, HOXD13, HOXD3, HOXD4, HOXD8, HOXD9, HP1BP3, HPCA, HPCAL1, HPCAL4, HPD, HPDL, HPF1,
HPGD, HPN, HPRT1, HPS1, HPS3, HPS4, HPS5, HPS6, HPSE, HPSE2, HPX, HR, HRAS, HRC, HRCT1, HRH1, HRH3, HRK, HROB, HS1BP3, HS2ST1, HS3ST1, HS3ST2, HS3ST3A1, HS3ST3B1,
HS3ST4, HS3ST6, HS6ST1, HS6ST3, HSBP1, HSBP1L1, HSCB, HSD11B1L, HSD11B2, HSD17B10, HSD17B11, HSD17B12, HSD17B14, HSD17B4, HSD17B6, HSD17B7, HSD17B7P2, HSD17B8, HSD3B7, HSD52, HSDL1, HSDL2, HSF1, HSF2, HSF2BP,
HSF4, HSF5, HSH2D, HSP90AA1, HSP90AB1, HSP90B1, HSPA12A, HSPA12B, HSPA13, HSPA14, HSPA1L, HSPA2, HSPA4, HSPA4L, HSPA5, HSPA6, HSPA8, HSPA9, HSPB1, HSPB2, HSPB2-C11orf52, HSPB6, HSPB8, HSPB9, HSPBAP1,
HSPBP1, HSPD1, HSPE1, HSPE1-MOB4, HSPG2, HSPH1, HTATIP2, HTATSF1, HTR1A, HTR1B, HTR1E, HTR2C, HTR3A, HTR5A, HTR7, HTR7P1, HTRA1, HTRA2, HTRA4, HTT, HTT-AS, HUNK, HUS1, HUS1B, HUWE1,
HVCN1, HYAL1, HYAL2, HYAL3, HYCC1, HYCC2, HYDIN, HYI, HYKK, HYLS1, HYOU1, HYPK, IAH1, IARS1, IARS2, IBA57, IBTK, ICA1, ICA1L, ICAM1, ICAM2, ICAM3, ICAM4, ICAM5, ICE1,
ICE2, ICMT, ICOSLG, ID1, ID2, ID3, ID4, IDE, IDH1, IDH2, IDH3A, IDH3B, IDH3G, IDI1, IDI2-AS1, IDNK, IDO1, IDS, IDUA, IER2, IER3, IER3IP1, IER5, IER5L, IFFO1,
IFFO2, IFI16, IFI27, IFI27L1, IFI27L2, IFI30, IFI35, IFI44L, IFI6, IFIH1, IFIT1, IFIT2, IFIT3, IFIT5, IFITM1, IFITM10, IFITM2, IFITM3, IFITM5, IFNA4, IFNAR1, IFNAR2, IFNGR1, IFNGR2, IFNLR1,
IFRD1, IFRD2, IFT122, IFT140, IFT172, IFT20, IFT22, IFT25, IFT27, IFT38, IFT43, IFT46, IFT52, IFT57, IFT74, IFT80, IFT81, IFT88, IFTAP, IGBP1, IGDCC3, IGDCC4, IGF1, IGF1R, IGF2-AS,
IGF2BP1, IGF2BP2, IGF2BP3, IGF2R, IGFALS, IGFBP1, IGFBP2, IGFBP3, IGFBP4, IGFBP5, IGFBP6, IGFBP7, IGFBPL1, IGFLR1, IGFN1, IGHMBP2, IGLON5, IGSF1, IGSF22, IGSF23, IGSF3, IGSF6, IGSF8, IGSF9, IGSF9B,
IK, IKBIP, IKBKB, IKBKE, IKBKG, IKZF1, IKZF2, IKZF3, IKZF4, IKZF5, IL10, IL10RA, IL10RB, IL11, IL11RA, IL12A, IL12B, IL12RB1, IL13, IL13RA1, IL13RA2, IL15, IL15RA, IL17B, IL17C,
IL17D, IL17RA, IL17RB, IL17RC, IL17RD, IL17REL, IL18, IL1R1, IL1R2, IL1RAP, IL1RAPL2, IL20, IL20RA, IL20RB, IL21, IL21R, IL22RA1, IL22RA2, IL23R, IL24, IL27, IL27RA, IL2RA, IL2RB, IL2RG,
IL32, IL36B, IL3RA, IL4, IL40, IL4I1, IL4R, IL6, IL6R, IL6ST, IL7, IL7R, IL9R, ILDR1, ILDR2, ILF2, ILF3, ILK, ILKAP, ILRUN, IMMP1L, IMMP2L, IMMT, IMP3, IMP4,
IMPA1, IMPA2, IMPACT, IMPDH1, IMPDH2, INA, INAFM1, INAVA, INCA1, INCENP, INF2, ING1, ING2, ING3, ING4, ING5, INHA, INHBC, INHBE, INIP, INKA1, INKA2, INO80, INO80B, INO80B-WBP1,
INO80C, INO80D, INO80E, INPP1, INPP4A, INPP4B, INPP5A, INPP5B, INPP5D, INPP5E, INPP5F, INPP5J, INPP5K, INPPL1, INSIG1, INSIG2, INSM1, INSM2, INSR, INSRR, INSYN1, INSYN2A, INTS1, INTS10, INTS11,
INTS12, INTS13, INTS15, INTS2, INTS3, INTS4, INTS5, INTS6, INTS6L, INTS7, INTS8, INTS9, INTU, INVS, IP6K1, IP6K2, IP6K3, IPCEF1, IPMK, IPO11, IPO13, IPO4, IPO5, IPO7, IPO8,
IPO9, IPPK, IQCB1, IQCC, IQCE, IQCF5, IQCH, IQCK, IQCN, IQGAP1, IQGAP2, IQGAP3, IQSEC1, IQUB, IRAG1-AS1, IRAG2, IRAK1, IRAK1BP1, IRAK2, IRAK3, IRAK4, IREB2, IRF1, IRF2, IRF2BP1,
IRF2BP2, IRF2BPL, IRF3, IRF4, IRF5, IRF6, IRF7, IRF8, IRF9, IRGM, IRGQ, IRS1, IRS2, IRS4, IRX1, IRX2, IRX2-DT, IRX3, IRX4, IRX5, IRX6, ISCA1, ISCA2, ISCU, ISG15,
ISG20, ISG20L2, ISL1, ISL2, ISLR2, ISM1, ISM2, ISOC1, ISOC2, IST1, ISY1, ISY1-RAB43, ISYNA1, ITCH, ITFG1, ITFG2, ITGA1, ITGA11, ITGA2, ITGA2B, ITGA3, ITGA4, ITGA5, ITGA6, ITGA8,
ITGA9, ITGAD, ITGAE, ITGAL, ITGAV, ITGAX, ITGB1, ITGB1BP1, ITGB1BP2, ITGB2, ITGB3, ITGB3BP, ITGB4, ITGB5, ITGB7, ITGB8, ITIH3, ITIH4, ITIH5, ITLN2, ITM2A, ITM2B, ITM2C, ITPA, ITPK1,
ITPK1-AS1, ITPKA, ITPKB, ITPKC, ITPR1, ITPR2, ITPR3, ITPRIP, ITPRIPL1, ITPRIPL2, ITSN1, ITSN2, IVD, IVNS1ABP, IWS1, IZUMO1, IZUMO1R, IZUMO4, JADE1, JADE2, JADE3, JAG1, JAG2, JAGN1, JAK1,
JAK2, JAK3, JAKMIP1, JAKMIP2, JAM2, JAM3, JAML, JARID2, JAZF1, JAZF1-AS1, JDP2, JHY, JKAMP, JMJD1C, JMJD4, JMJD6, JMJD7, JMJD7-PLA2G4B, JMJD8, JMY, JOSD1, JOSD2, JPH1, JPH2, JPH4,
JPT1, JPT2, JPX, JRK, JRKL, JTB, JUN, JUNB, JUND, JUP, KAAG1, KANK1, KANK2, KANK3, KANK4, KANSL1, KANSL1L, KANSL2, KANSL3, KARS1, KAT2A, KAT2B, KAT5, KAT6A, KAT6B,
KAT7, KAT8, KATNA1, KATNAL1, KATNAL2, KATNB1, KATNBL1, KATNIP, KAZALD1, KAZN, KBTBD2, KBTBD3, KBTBD4, KBTBD6, KBTBD7, KBTBD8, KCMF1, KCNA1, KCNA3, KCNA4, KCNA5, KCNA6, KCNA7, KCNAB2, KCNAB3,
KCNB1, KCNC1, KCNC3, KCNC4, KCND1, KCND2, KCNE1, KCNE3, KCNE5, KCNF1, KCNG1, KCNG3, KCNH1, KCNH2, KCNH3, KCNH4, KCNH5, KCNH6, KCNH7, KCNH8, KCNIP2, KCNIP4, KCNJ10, KCNJ11, KCNJ12,
KCNJ14, KCNJ18, KCNJ2, KCNJ3, KCNJ4, KCNJ5-AS1, KCNJ6, KCNJ8, KCNK1, KCNK10, KCNK12, KCNK13, KCNK15, KCNK3, KCNK5, KCNK6, KCNMA1, KCNMB1, KCNMB3, KCNMB4, KCNN1, KCNN2, KCNN3, KCNN4, KCNQ1OT1,
KCNQ3, KCNQ4, KCNQ5, KCNS1, KCNS2, KCNS3, KCNT1, KCNT2, KCP, KCTD10, KCTD11, KCTD12, KCTD13, KCTD14, KCTD15, KCTD16, KCTD17, KCTD18, KCTD19, KCTD2, KCTD20, KCTD21, KCTD3, KCTD5, KCTD6,
KCTD7, KCTD8, KCTD9, KDELR1, KDELR2, KDELR3, KDF1, KDM1A, KDM1B, KDM2A, KDM2B, KDM3A, KDM3B, KDM4A, KDM4B, KDM4C, KDM4D, KDM5A, KDM5B, KDM5C, KDM5D, KDM6A, KDM6B, KDM7A, KDM8,
KDR, KDSR, KEAP1, KEL, KGD4, KHDC1, KHDC4, KHDRBS1, KHDRBS2, KHDRBS3, KHK, KHNYN, KHSRP, KIAA0040, KIAA0232, KIAA0319, KIAA0319L, KIAA0513, KIAA0586, KIAA0753, KIAA0825, KIAA0930, KIAA1143, KIAA1191, KIAA1217,
KIAA1328, KIAA1549, KIAA1549L, KIAA1586, KIAA1614, KIAA1958, KIAA2013, KICS2, KIDINS220, KIF11, KIF12, KIF13A, KIF13B, KIF14, KIF15, KIF16B, KIF17, KIF18A, KIF18B, KIF19, KIF1A, KIF1B, KIF1C, KIF20A, KIF20B,
KIF21A, KIF21B, KIF22, KIF23, KIF24, KIF26A, KIF26B, KIF27, KIF2A, KIF2C, KIF3A, KIF3B, KIF3C, KIF4A, KIF5A, KIF5B, KIF5C, KIF6, KIF7, KIF9, KIFAP3, KIFBP, KIFC1, KIFC2, KIFC3,
KIN, KIRREL1, KIRREL2, KIRREL3-AS3, KISS1R, KIT, KITLG, KIZ, KL, KLC1, KLC2, KLC3, KLC4, KLF1, KLF10, KLF11, KLF12, KLF13, KLF14, KLF15, KLF16, KLF2, KLF3, KLF4, KLF5,
KLF6, KLF7, KLF8, KLF9, KLHDC1, KLHDC10, KLHDC2, KLHDC3, KLHDC4, KLHDC7A, KLHDC7B, KLHDC8B, KLHDC9, KLHL1, KLHL10, KLHL11, KLHL12, KLHL13, KLHL14, KLHL15, KLHL17, KLHL18, KLHL2, KLHL20, KLHL21,
KLHL22, KLHL23, KLHL24, KLHL25, KLHL26, KLHL27, KLHL28, KLHL29, KLHL3, KLHL30, KLHL32, KLHL35, KLHL36, KLHL40, KLHL42, KLHL5, KLHL6, KLHL7, KLHL8, KLHL9, KLK10, KLK11, KLK8, KLKP1, KLLN,
KLRB1, KLRC2, KLRC3, KLRC4, KLRC4-KLRK1, KLRF2, KLRG2, KMO, KMT2A, KMT2B, KMT2C, KMT2D, KMT2E, KNCN, KNL1, KNOP1, KNSTRN, KNTC1, KPNA1, KPNA2, KPNA3, KPNA4, KPNA5, KPNA6, KPNA7,
KPNB1, KPTN, KRABD1, KRABD3, KRABD4, KRAS, KRCC1, KREMEN1, KREMEN2, KRI1, KRIT1, KRR1, KRT15, KRT16, KRT17, KRT18, KRT18P55, KRT19, KRT222, KRT34, KRT7, KRT8, KRT80, KRTAP10-4, KRTAP13-3,
KRTAP21-3, KRTAP5-10, KRTAP5-5, KRTAP5-7, KRTCAP2, KRTCAP3, KSR1, KSR2, KTI12, KTN1, KTN1-AS1, KXD1, KY, KYAT1, KYAT3, KYNU, L1CAM, L1TD1, L2HGDH, L3HYPDH, L3MBTL1, L3MBTL2, L3MBTL3, L3MBTL4, LACC1,
LACTB, LACTB2, LAD1, LAG3, LAGE3, LALBA, LAMA2, LAMA3, LAMA4, LAMA5, LAMB1, LAMB2, LAMB3, LAMC1, LAMC2, LAMC3, LAMP1, LAMP2, LAMP3, LAMP5, LAMTOR1, LAMTOR2, LAMTOR3, LAMTOR4, LAMTOR5,
LANCL1, LANCL2, LAP3, LAPTM4A, LAPTM4B, LAPTM5, LARGE1, LARGE2, LARP1, LARP1B, LARP4, LARP4B, LARP6, LARP7, LARS1, LARS2, LAS1L, LASP1, LAT2, LATS1, LATS2, LAX1, LAYN, LBH, LBR,
LBX2, LCA5, LCA5L, LCAT, LCE5A, LCK, LCLAT1, LCMT1, LCMT2, LCN10, LCN12, LCN2, LCN8, LCNL1, LCOR, LCORL, LCP1, LCP2, LCTL, LDAH, LDB1, LDB3, LDHA, LDHAL6A, LDHAL6B,
LDHB, LDHC, LDHD, LDLR, LDLRAD1, LDLRAD3, LDLRAD4, LDLRAP1, LDOC1, LEAP2, LEF1, LEFTY1, LEFTY2, LEKR1, LEMD2, LEMD3, LENEP, LENG1, LENG8, LENG9, LEO1, LEPR, LEPROT, LEPROTL1, LETM1,
LETM2, LETMD1, LFNG, LGALS1, LGALS12, LGALS14, LGALS17A, LGALS2, LGALS3, LGALS3BP, LGALS8, LGALS8-AS1, LGALSL, LGI4, LGMN, LGR4, LGR5, LGR6, LHB, LHFPL2, LHFPL4, LHFPL5, LHFPL6, LHPP, LHX1,
LHX2, LHX4, LHX5, LHX9, LIAS, LIAT1, LIF, LIG1, LIG3, LIG4, LILRB1, LILRB4, LIMA1, LIMCH1, LIMD1, LIMD2, LIME1, LIMK1, LIMK2, LIMS1, LIN28A, LIN28B, LIN37, LIN52, LIN54,
LIN7A, LIN7B, LIN7C, LIN9, LINC00051, LINC00092, LINC00111, LINC00112, LINC00115, LINC00163, LINC00173, LINC00189, LINC00200, LINC00221, LINC00226, LINC00229, LINC00235, LINC00239, LINC00240, LINC00261, LINC00265, LINC00273, LINC00303, LINC00304, LINC00309,
LINC00313, LINC00324, LINC00336, LINC00339, LINC00426, LINC00466, LINC00467, LINC00471, LINC00472, LINC00473, LINC00474, LINC00475, LINC00479, LINC00482, LINC00485, LINC00494, LINC00520, LINC00525, LINC00526, LINC00574, LINC00612, LINC00652, LINC00852, LINC00862, LINC01011,
LINC01194, LINC01465, LINC01546, LINC01547, LINC01548, LINC01549, LINC01550, LINC01551, LINC01555, LINC01587, LINC01588, LINC01600, LINC01621, LINC01816, LINC01963, LINC02381, LINC02693, LINC02694, LINC02716, LINC02817, LINC02860, LINC02870, LINC02872, LINC02875, LINC02897,
LINC02902, LINC02908, LINC02909, LINC02913, LINC03033, LINC03040, LINC03042, LINGO1, LINS1, LIPA, LIPC, LIPE, LIPG, LIPH, LIPT1, LIPT2, LITAF, LIX1L, LKAAEAR1, LLGL1, LLGL2, LLPH, LMAN1, LMAN2, LMAN2L,
LMBR1, LMBR1L, LMBRD1, LMBRD2, LMCD1, LMF1, LMF2, LMLN, LMNA, LMNB1, LMNB2, LMNTD1, LMNTD2, LMO1, LMO2, LMO3, LMO4, LMOD1, LMTK1, LMTK2, LMTK3, LMX1B, LNP1, LNPEP, LNPK,
LNX1, LNX2, LOC100126784, LOC100128076, LOC100128164, LOC100128239, LOC100128288, LOC100128361, LOC100128398, LOC100128531, LOC100128593, LOC100128682, LOC100129034, LOC100129046, LOC100129083, LOC100129361, LOC100129518, LOC100129620, LOC100129917, LOC100129931, LOC100130093, LOC100130238, LOC100130417, LOC100130451, LOC100130673,
LOC100130691, LOC100130705, LOC100130880, LOC100130899, LOC100130950, LOC100130987, LOC100130992, LOC100131289, LOC100131347, LOC100131496, LOC100131564, LOC100131655, LOC100132111, LOC100132215, LOC100132352, LOC100132356, LOC100132891, LOC100133091, LOC100133315, LOC100134368, LOC100134868, LOC100190940, LOC100192426, LOC100240735, LOC100268168,
LOC100270746, LOC100270804, LOC100271832, LOC100272217, LOC100287015, LOC100287036, LOC100287042, LOC100287792, LOC100287944, LOC100288069, LOC100288181, LOC100288748, LOC100288842, LOC100288846, LOC100288911, LOC100288974, LOC100289230, LOC100289361, LOC100289495, LOC100289511, LOC100289561, LOC100294362, LOC100335030, LOC100379224, LOC100499194,
LOC100499484, LOC100499489, LOC100505478, LOC100505549, LOC100505622, LOC100505658, LOC100505666, LOC100505715, LOC100505782, LOC100506023, LOC100506083, LOC100506178, LOC100506207, LOC100506368, LOC100506469, LOC100506474, LOC100506548, LOC100506688, LOC100506713, LOC100506746, LOC100506801, LOC100506804, LOC100506844, LOC100507053, LOC100507156,
LOC100507194, LOC100507217, LOC100507250, LOC100507346, LOC100507351, LOC100507373, LOC100507377, LOC100507424, LOC100507462, LOC100507501, LOC100507557, LOC100507564, LOC100507577, LOC100507600, LOC100507634, LOC100630918, LOC100630923, LOC100652770, LOC102288414, LOC113230, LOC115110, LOC143666, LOC145783, LOC145845, LOC146513,
LOC148413, LOC148696, LOC148709, LOC149950, LOC150776, LOC151174, LOC152225, LOC153684, LOC155060, LOC200726, LOC200772, LOC220729, LOC256880, LOC257396, LOC283194, LOC283332, LOC283335, LOC283710, LOC283731, LOC283922, LOC284023, LOC284080, LOC284632, LOC284648, LOC284798,
LOC284837, LOC284865, LOC284950, LOC285074, LOC285484, LOC285626, LOC286059, LOC286083, LOC286189, LOC286190, LOC286367, LOC338963, LOC339529, LOC339593, LOC339803, LOC339807, LOC339874, LOC344967, LOC374443, LOC375196, LOC388553, LOC389247, LOC389332, LOC389705, LOC389765,
LOC391322, LOC392232, LOC399815, LOC400548, LOC400620, LOC400927, LOC400958, LOC401052, LOC401177, LOC401463, LOC439994, LOC440028, LOC440117, LOC440434, LOC440600, LOC440700, LOC441242, LOC441666, LOC442497, LOC554206, LOC63930, LOC642236, LOC642361, LOC642846, LOC642852,
LOC643201, LOC643339, LOC643387, LOC643406, LOC643542, LOC643770, LOC643923, LOC644656, LOC644961, LOC645166, LOC645434, LOC645513, LOC646626, LOC646762, LOC646862, LOC646903, LOC646938, LOC646999, LOC647323, LOC648691, LOC648987, LOC652276, LOC653486, LOC654342, LOC727710,
LOC728024, LOC728175, LOC728392, LOC728613, LOC728730, LOC728739, LOC728743, LOC728752, LOC729506, LOC729609, LOC729911, LOC729966, LOC729970, LOC730101, LOC730102, LOC730668, LOC731424, LOC81691, LOC90246, LOC90784, LOC91450, LOC93622, LOH12CR2, LONP1, LONP2,
LONRF1, LONRF2, LONRF3, LOX, LOXHD1, LOXL1, LOXL2, LOXL3, LOXL4, LPA, LPAR1, LPAR2, LPAR3, LPAR4, LPAR5, LPCAT1, LPCAT3, LPCAT4, LPGAT1, LPIN1, LPIN2, LPIN3, LPL, LPP, LPP-AS2,
LPXN, LRAT, LRATD1, LRATD2, LRBA, LRCH1, LRCH3, LRCH4, LRFN2, LRFN3, LRFN4, LRFN5, LRG1, LRGUK, LRIF1, LRIG1, LRIG2, LRIG3, LRMDA, LRP1, LRP10, LRP11, LRP12, LRP1B, LRP2,
LRP3, LRP4, LRP5, LRP6, LRP8, LRPAP1, LRPPRC, LRR1, LRRC1, LRRC10B, LRRC14, LRRC14B, LRRC2, LRRC20, LRRC23, LRRC24, LRRC25, LRRC26, LRRC27, LRRC28, LRRC3, LRRC32, LRRC34, LRRC36, LRRC37A3,
LRRC38, LRRC3B, LRRC4, LRRC40, LRRC41, LRRC42, LRRC45, LRRC46, LRRC47, LRRC49, LRRC4B, LRRC4C, LRRC52, LRRC55, LRRC56, LRRC57, LRRC58, LRRC59, LRRC61, LRRC63, LRRC71, LRRC73, LRRC74A, LRRC75A, LRRC75B,
LRRC8A, LRRC8B, LRRC8C, LRRC8C-DT, LRRC8D, LRRC8E, LRRCC1, LRRFIP1, LRRFIP2, LRRIQ1, LRRIQ3, LRRK1, LRRK2, LRRN1, LRRN3, LRRN4, LRRTM1, LRRTM3, LRSAM1, LRTM2, LRTOMT, LRWD1, LSG1, LSM1, LSM10,
LSM11, LSM12, LSM14A, LSM14B, LSM3, LSM4, LSM5, LSM6, LSM7, LSMEM1, LSP1, LSR, LSS, LST1, LTA, LTA4H, LTAP1, LTB, LTB4R, LTB4R2, LTBP1, LTBP2, LTBP3, LTBP4, LTBR,
LTC4S, LTK, LTN1, LTO1, LTV1, LUC7L, LUC7L2, LUC7L3, LURAP1, LURAP1L, LUZP1, LUZP2, LUZP6, LXN, LY6E, LY6E-DT, LY6K, LY6S-AS1, LY75, LY75-CD302, LY86, LY9, LY96, LYAR, LYL1,
LYN, LYNX1, LYPD1, LYPD3, LYPD6, LYPD6B, LYPLA1, LYPLA2, LYPLAL1, LYRM1, LYRM2, LYRM4, LYRM7, LYRM9, LYSMD1, LYSMD2, LYSMD3, LYSMD4, LYST, LZIC, LZTFL1, LZTR1, LZTS2, LZTS3, M1AP,
M6PR, MAB21L1, MAB21L2, MAB21L3, MAB21L4, MACC1, MACF1, MACIR, MACROD1, MACROD2, MACROH2A1, MACROH2A2, MAD1L1, MAD2L1, MAD2L1BP, MAD2L2, MADCAM1, MADD, MAEA, MAF, MAF1, MAFA, MAFB, MAFF, MAFG,
MAFG-AS1, MAFK, MAGEA12, MAGEB2, MAGEB3, MAGED1, MAGED2, MAGEF1, MAGEH1, MAGI1, MAGI2, MAGI2-AS3, MAGI3, MAGIX, MAGOH, MAGOHB, MAGT1, MAIP1, MAK, MAK16, MAL, MAL2, MALAT1, MALL, MALSU1,
MALT1, MAMDC2, MAMDC4, MAML1, MAML2, MAML3, MAMLD1, MAMSTR, MAN1A1, MAN1A2, MAN1B1, MAN1C1, MAN2A1, MAN2A2, MAN2B1, MAN2B2, MAN2C1, MANBA, MANBAL, MANEA, MANEAL, MANF, MANSC1, MAOA, MAOB,
MAP10, MAP1A, MAP1B, MAP1LC3B, MAP1LC3B2, MAP1LC3C, MAP1S, MAP2, MAP2K1, MAP2K2, MAP2K3, MAP2K4, MAP2K5, MAP2K6, MAP2K7, MAP3K1, MAP3K10, MAP3K11, MAP3K12, MAP3K13, MAP3K14, MAP3K15, MAP3K21, MAP3K3, MAP3K4,
MAP3K5, MAP3K6, MAP3K7, MAP3K7CL, MAP3K8, MAP3K9, MAP4, MAP4K1, MAP4K2, MAP4K3, MAP4K4, MAP4K5, MAP6, MAP6D1, MAP7, MAP7D1, MAP9, MAPDA, MAPK1, MAPK11, MAPK12, MAPK13, MAPK14, MAPK15, MAPK1IP1L,
MAPK3, MAPK6, MAPK7, MAPK8IP1, MAPK8IP3, MAPK9, MAPKAP1, MAPKAPK2, MAPKAPK3, MAPKAPK5, MAPKAPK5-AS1, MAPKBP1, MAPRE1, MAPRE2, MAPRE3, MAPT, MARCHF1, MARCHF10, MARCHF11, MARCHF2, MARCHF3, MARCHF4, MARCHF5, MARCHF6, MARCHF7,
MARCHF8, MARCHF9, MARCKS, MARCKSL1, MARF1, MARK1, MARK2, MARK3, MARK4, MARS1, MARS2, MARVELD1, MARVELD2, MARVELD3, MASP1, MASP2, MAST1, MAST2, MAST3, MAST4, MASTL, MAT1A, MAT2A, MAT2B, MATCAP1,
MATCAP2, MATK, MATN2, MATN4, MATR3, MAU2, MAVS, MAX, MAZ, MB, MB21D2, MBD1, MBD2, MBD3, MBD4, MBD5, MBD6, MBIP, MBL2, MBLAC1, MBLAC2, MBNL1, MBNL2, MBNL3, MBOAT1,
MBOAT2, MBOAT7, MBP, MBTD1, MBTPS1, MBTPS2, MC1R, MC3R, MC5R, MCAM, MCAT, MCC, MCCC1, MCCC2, MCCD1, MCEE, MCEMP1, MCF2L2, MCFD2, MCHR1, MCIDAS, MCL1, MCM10, MCM2, MCM3,
MCM3AP, MCM3AP-AS1, MCM4, MCM5, MCM6, MCM7, MCM8, MCM9, MCMBP, MCMDC2, MCOLN1, MCOLN2, MCOLN3, MCPH1, MCRIP1, MCRIP2, MCRS1, MCTP1, MCTS1, MCTS2, MCU, MCUB, MCUR1, MDC1, MDFI,
MDFIC, MDGA1, MDH1, MDH1B, MDH2, MDK, MDM2, MDM4, MDN1, MDP1, ME1, ME2, ME3, MEA1, MEAF6, MECOM, MECP2, MECR, MED1, MED10, MED11, MED12, MED12L, MED13, MED13L,
MED14, MED15, MED16, MED17, MED18, MED19, MED20, MED21, MED22, MED23, MED24, MED25, MED26, MED27, MED28, MED29, MED30, MED31, MED4, MED6, MED7, MED8, MED9, MEF2A, MEF2B,
MEF2D, MEG3, MEGF10, MEGF11, MEGF8, MEGF9, MEI1, MEIG1, MEIOB, MEIOC, MEIS1, MEIS2, MELK, MELTF, MELTF-AS1, MEMO1, MEN1, MEOX1, MEPCE, MEPE, MERTK, MESD, MESP1, MESP2, MEST,
MESTIT1, MET, METAP1, METAP1D, METAP2, METRN, METTL1, METTL13, METTL14, METTL15, METTL16, METTL17, METTL18, METTL21A, METTL22, METTL23, METTL24, METTL25, METTL26, METTL2A, METTL2B, METTL3, METTL4, METTL5, METTL6,
METTL8, METTL9, MEX3A, MEX3B, MEX3C, MEX3D, MFAP1, MFAP2, MFAP3, MFAP3L, MFAP4, MFAP5, MFGE8, MFHAS1, MFN1, MFN2, MFNG, MFSD1, MFSD11, MFSD12, MFSD2A, MFSD2B, MFSD6, MFSD6L, MFSD8,
MGA, MGARP, MGAT1, MGAT2, MGAT3, MGAT4A, MGAT4B, MGAT5, MGAT5B, MGC12916, MGC16275, MGC2889, MGC45800, MGC72080, MGLL, MGME1, MGMT, MGRN1, MGST1, MGST2, MGST3, MIA2, MIA3, MIAT, MIB1,
MIB2, MICAL1, MICAL2, MICAL3, MICALL1, MICALL2, MICOS10, MICOS10-NBL1, MICOS13, MICU1, MICU2, MICU3, MID1IP1, MIDEAS, MIDN, MIEF1, MIEF2, MIEN1, MIER1, MIER2, MIER3, MIF, MIF4GD, MIGA1, MIGA2,
MIIP, MILR1, MIMS1, MIMS2, MIMT1, MINDY1, MINDY2, MINDY3, MINDY4, MINK1, MINPP1, MIOS, MIOX, MIPEP, MIPOL1, MIR100HG, MIR106B, MIR10A, MIR10B, MIR1181, MIR1204, MIR1205, MIR1207, MIR1224, MIR1225,
MIR1226, MIR1227, MIR1229, MIR1234, MIR1238, MIR124-1, MIR124-2, MIR124-3, MIR1247, MIR1248, MIR1250, MIR1253, MIR1257, MIR1258, MIR125A, MIR126, MIR1260B, MIR1281, MIR1282, MIR1284, MIR1286, MIR129-1, MIR129-2, MIR1292, MIR1304,
MIR1306, MIR1307, MIR130A, MIR130B, MIR132, MIR1322, MIR1324, MIR135B, MIR138-1, MIR138-2, MIR139, MIR141, MIR142, MIR143, MIR144, MIR145, MIR1468, MIR1469, MIR146A, MIR146B, MIR1470, MIR148A, MIR150, MIR152, MIR153-1,
MIR1538, MIR1539, MIR155, MIR155HG, MIR17, MIR17HG, MIR181A2HG, MIR181C, MIR181D, MIR182, MIR183, MIR18A, MIR1908, MIR191, MIR1914, MIR1915, MIR1915HG, MIR192, MIR193A, MIR193B, MIR194-1, MIR195, MIR196A1, MIR196B, MIR199B,
MIR19A, MIR19B1, MIR200A, MIR200C, MIR202, MIR203A, MIR205, MIR205HG, MIR20A, MIR21, MIR210, MIR210HG, MIR2110, MIR212, MIR215, MIR219A1, MIR219A2, MIR219B, MIR22, MIR223, MIR2276, MIR2277, MIR22HG, MIR23A, MIR24-2,
MIR25, MIR26A1, MIR26A2, MIR26B, MIR27A, MIR2861, MIR296, MIR29A, MIR301B, MIR302A, MIR302B, MIR302C, MIR302D, MIR3064, MIR3128, MIR3131, MIR3138, MIR3141, MIR3143, MIR3146, MIR3148, MIR3150A, MIR3150B, MIR3153, MIR3154,
MIR3155A, MIR3155B, MIR3158-1, MIR3158-2, MIR3167, MIR3175, MIR3176, MIR3177, MIR3178, MIR3180-4, MIR3180-5, MIR3184, MIR3187, MIR3188, MIR3189, MIR3190, MIR3191, MIR3193, MIR3197, MIR3198-2, MIR3199-1, MIR3199-2, MIR31HG, MIR3202-1, MIR3202-2,
MIR320A, MIR320B1, MIR324, MIR328, MIR330, MIR339, MIR33B, MIR345, MIR34B, MIR34C, MIR3529, MIR3609, MIR3610, MIR3613, MIR3614, MIR3615, MIR3616, MIR3618, MIR3621, MIR3622A, MIR3622B, MIR3646, MIR3648-1, MIR3649, MIR3650,
MIR3651, MIR3652, MIR3654, MIR3655, MIR3656, MIR365A, MIR3660, MIR3661, MIR3662, MIR3663, MIR3664, MIR3665, MIR3667HG, MIR367, MIR3678, MIR3684, MIR3687-1, MIR3692, MIR375, MIR378D2, MIR3909, MIR3912, MIR3913-1, MIR3913-2, MIR3917,
MIR3925, MIR3928, MIR3935, MIR3936, MIR3936HG, MIR3939, MIR3940, MIR3945, MIR3960, MIR3975, MIR423, MIR424, MIR425, MIR4256, MIR4257, MIR4258, MIR4269, MIR4276, MIR4281, MIR4285, MIR4287, MIR4289, MIR429, MIR4292, MIR4309,
MIR4314, MIR4321, MIR4322, MIR4323, MIR4420, MIR4423, MIR4426, MIR4429, MIR4434, MIR4437, MIR4439, MIR4441, MIR4442, MIR4449, MIR4453, MIR4453HG, MIR4454, MIR4461, MIR4462, MIR4466, MIR4467, MIR4469, MIR4470, MIR4471, MIR4472-2,
MIR4479, MIR4482, MIR4488, MIR4489, MIR4492, MIR4493, MIR449C, MIR4500HG, MIR4505, MIR4513, MIR4514, MIR4515, MIR4519, MIR451A, MIR451B, MIR4520-1, MIR4520-2, MIR4521, MIR4522, MIR4523, MIR4526, MIR4530, MIR4536-1, MIR4645, MIR4646,
MIR4647, MIR4648, MIR4651, MIR4658, MIR4659A, MIR4659B, MIR4663, MIR4664, MIR4665, MIR4666A, MIR4669, MIR4672, MIR4674, MIR4678, MIR4683, MIR4687, MIR4690, MIR4692, MIR4695, MIR4697, MIR4698, MIR4706, MIR4707, MIR4708, MIR4710,
MIR4711, MIR4714, MIR4715, MIR4716, MIR4721, MIR4722, MIR4724, MIR4726, MIR4727, MIR4729, MIR4732, MIR4733, MIR4734, MIR4736, MIR4738, MIR4739, MIR4740, MIR4741, MIR4749, MIR4750, MIR4751, MIR4754, MIR4756, MIR4757, MIR4761,
MIR4763, MIR4767, MIR4769, MIR4775, MIR4781, MIR4783, MIR4784, MIR4785, MIR4792, MIR4795, MIR4797, MIR4801, MIR484, MIR497, MIR497HG, MIR503, MIR5047, MIR5100, MIR548H2, MIR549A, MIR550A1, MIR550B1, MIR554, MIR561, MIR564

Link: http://www.ncbi.nlm.nih.gov/gene/1106
